Drosophila tolteca: curated Gene Ontology annotations
Source: UniProt-GOA
Evidence codes: ISS sequence or structural similarity

cytochrome-c oxidase activity (molecular function, GO:0004129)
- mt:CoII (Cytochrome c oxidase subunit 2): enables, ISS

mitochondrial inner membrane (cellular component, GO:0005743)
- mt:CoII: located in, ISS
